Gene list: MP_IMPAIRED_DOUBLE_STRAND_DNA_BREAK_REPAIR
Species: Mus musculus
Database: MSigDB 2026.2.Mm, Mammalian Phenotype Ontology
Description: decrease or impairment in the process of repair of double-strand breaks in DNA via homologous and nonhomologous mechanisms to reform a continuous DNA helix
Exact source: MP:0014764

Members (46):
Brca1 Sod2 Tmprss12 E2f1 Hormad1 Prdm9 Rec114 Ube2b Trip13 Meiob Figla Pnkp Cul4a Spdya Prr19 Lhx8 Fancb Terb2 Setx Spo11 Morc2b Pold3 Baz1b Pml Gt(ROSA)26Sor
Syce1 Mcmdc2 Xrcc5 Spata22 Lmna Il33 Ggn Kash5 Scai Redic1 Cep63 Exo1 Abraxas1 Tex15 Mcm8 Hnrnpr Mybl1 Mdc1 Brca2 M1ap Zc3hc1
